PMC3077922__F3
Homo sapiens, Harmonizome dataset PFOCR Pathway Figure Associations 2024

Gene expression changes in response to zebularine therapy in vivo (Pathway Figure Optical Character Recognition, )

Study: PMC3077922
Link: https://pfocr.wikipathways.org/figures/PMC3077922__F3.html
Set type: pathway
Association: protein-pathway associations extracted from figures in published literature
Measurement: association by literature curation

Genes (30):
ANXA4, CAPN2, CASP2, CASP9, CAST, CEPT1, CTNNA1, FANCI, HNRNPH1, IMPACT, LSM1, LSM3, MGST3, MYC, MYOC, NCBP1, PCGF2, PHB2, PHLDA1, PTMA, RPL29, RPN2, SIN3B, SRPK2, TMEM126A,
TOP1, TRIP12, TYMS, UXT, XRN2
